Dinoprost
Homo sapiens, Harmonizome dataset CTD Gene-Chemical Interactions

Link: http://ctdbase.org/detail.go?type=chem&acc=D015237
Set type: chemical
Association: gene-chemical associations by manual literature curation
Measurement: association by literature curation

Genes (36):
PTGS2, MAPK1, TNF, MMP2, RELA, KPNB1, ATP2B4, CGB3, FGF2, FGFR2, GPX1, AKR1C2, CES1, SHC1, NOTCH1, AKR1C3, PPARG, SLC22A7, NOTCH4, UGT1A1, IL1A, MAPK3, CES2, CAT, GATA4,
TIMP1, MMP9, PRL, FABP4, HSD11B2, SIRT1, SLC22A8, PTGFR, IL1B, CYP19A1, IL10
